Transcription factor: ZNF674 (zinc finger protein 674)
Species: Homo sapiens
Database: ChEA3, Enrichr query co-occurrence library
Content: the 300 genes that most often appear with the factor in gene lists submitted for enrichment analysis

Co-occurring genes (295):
EGR1, NCOA3, BHLHE40, DDR2, ZNF549, TCAF1, ZNF430, GJD3, MAGT1, XPNPEP3, ORC6, IL18, CHAC1, ZNF486, PPP1R15A, CREB1, ROCK2, GABPB1, ZNF682, ERAP2, TXNIP, DDIT4, ZMAT3, FKTN, EPRS1,
HID1, GDF15, PNPT1, SLC38A1, SHCBP1, RRP7BP, TIMP1, ASNS, VSIG2, PDE4C, STC2, TSC22D3, FOS, SERPINB8, CCR6, SLC7A11, AKR1D1, AURKB, FAM177A1, COLEC11, DDIT3, F2R, PHGDH, CEBPB, PCLAF,
LILRB3, AARS1, PDCD7, MSH3, LCOR, CXCL8, LRRC37BP1, ZNF652, PRNP, DPYSL2, XBP1P1, INIP, SLC16A12, SLC2A3, ARHGEF2, MRPS12, CDAN1, OGT, BTG1, KCNH6, MCM8, DUSP19, SQSTM1, NIBAN1, AHR,
PGK1, XTBD1, PSAT1, FARSB, BLZF1, XRCC2, ZNF14, TRIB3, ERRFI1, UBC, RPL7L1, CCN2, CEP19, SLC7A5, ZNF786, HOOK2, USP49, HSP90AA1, KLHL24, ZNF738, LGALS1, LPP, CDKN1A, PHLDA1, GNPDA1,
WARS1, DNAJC28, TMEM267, JUND, EFNA2, HSD17B7P2, THBS1, MTHFD2, DAPP1, H4C3, ITM2C, VIM, FKBP14, KLF6, IER3, TRAF3, SLC25A51, JUN, ANXA1, ALPP, RN7SL1, ZNF81, GARS1, VCAN, BASP1,
EEF1A1, SLC44A4, VEGFA, CADPS2, BIRC3, UPP1, H1-0, DUSP5, ZNF493, PLPPR3, TMSB4X, TMEM17, SLC22A5, SLC71A3P, CFLAR, ITIH5, IFITM2, LRIG1, ATF3, ABCA1, TBL1X, ZBTB33, TUBA1A, KRABD4, SEMA3E,
INHBE, CCND1, PMAIP1, ZNF69, CCN1, ZNF394, EID2B, HSPA1B, MCMDC2, PDPK1, LILRB1, SESN2, SHMT2, PRXL2A, ANXA2P2, N4BP2, PCDHB16, LDLR, FADS1, SLC3A2, OGA, ZNF223, PRKCSH, MELTF, DDOST,
MT2A, ZNF711, EIF1, MYH9, MYC, MTCH1, MXD1, ADM, SLC38A2, CLEC2D, GABARAPL1, YIPF6, ATF4, TUBA1B, BMS1P1, RPS5, XIAP, ACTG1, OSER1, RPS18, DHX15, ID3, CEBPG, FGFR1, RPLP1,
SLC25A5, RPL39, ATP6AP1, JMY, ZNF41, SMIM14, LDHA, IFITM3, ANXA2, TGFBI, TRIB1, CYP1B1, ZNF876P, ZNF780B, KCNMB3, HOOK1, RPS4X, AIRE, OAZ1, TOP2A, APOL6, BCL6, FTL, CREBRF, KNL1,
CHD6, CHD2, RPL13A, RPL31, ASPM, TRIM2, HSPH1, TNFRSF10B, HNRNPU, SLC20A1, RPS3A, RPL27A, TENT5A, COX7B, RPL41, UBB, NFKBIA, NPC2, HSP90AB1, CPA4, DMTF1, GADD45A, HSPA8, PMEL, GGA1,
HSPD1, CMKLR2, YBX1, CHEK2, MFGE8, TSPAN7, BEX2, RAI1, TPT1, HSPA1A, SPRY2, STAT1, PPA2, HSPB1, RSL24D1, CDKL5, ATP6AP2, NONO, EEF2, DUSP12, H3-3A, POFUT1, ACTB, SNRPG, SH3KBP1,
CAMLG, RPS24, RPS10, FEM1C, ISG20, GPT2, SHROOM4, YWHAQ, NFIL3, CCBE1, ZNF157, ZNF440, RPS17, RPS19, IRS2, MAGED1, MYL6, SRSF1, SSBP2, DTWD2
